GO term: response to bacterial lipoprotein
Species: Homo sapiens
Database: Gene Ontology annotations
Description: Any process that results in a change in state or activity of an organism (in terms of movement, secretion, enzyme production, gene expression, etc.) as a result of a bacterial lipoprotein stimulus.
Identifier: GO:0032493
Parent terms: is a response to molecule of bacterial origin
Child terms with annotated genes: detection of bacterial lipoprotein (4); response to bacterial lipopeptide (10); cellular response to bacterial lipoprotein (10)
Aspect: biological process
Evidence codes: IEA electronic annotation

Genes annotated directly (2):
- TLR1 (toll like receptor 1): involved in, IEA
- TLR6 (toll like receptor 6): involved in, IEA

Further genes annotated to more specific terms (9):
MIR19A CD36 MIR19B1 CD14 MIR105-1 SSC5D TLR2 TIRAP TLR10
